# positive regulation of calcium ion-dependent exocytosis

Organism: Danio rerio
Source: Gene Ontology annotations
Aspect: biological process
Evidence codes: IBA biological aspect of ancestor; ISS sequence or structural similarity

Any process that activates or increases the frequency, rate or extent of calcium ion-dependent exocytosis.

Genes annotated directly (2):
- cacna1fa (calcium voltage-gated channel subunit alpha1 Fa): involved in, IBA
- scamp5a (secretory carrier membrane protein 5a): involved in, ISS

Identifier: GO:0045956
Synonyms: up regulation of calcium ion-dependent exocytosis; up-regulation of calcium ion-dependent exocytosis; upregulation of calcium ion-dependent exocytosis
Parent terms: is a regulation of calcium ion-dependent exocytosis; is a positive regulation of regulated secretory pathway
Regulates: positively regulates calcium-ion regulated exocytosis
